GO term: L-cysteine:2-oxoglutarate transaminase activity
Species: Canis lupus familiaris
Database: Gene Ontology annotations
Description: Catalysis of the reaction: L-cysteine + 2-oxoglutarate = 2-oxo-3-sulfanylpropanoate + L-glutamate.
Identifier: GO:0047801
Synonyms: cysteine transaminase activity; L-cysteine:2-oxoglutarate aminotransferase activity
Parent terms: is a amino acid transaminase activity
Aspect: molecular function
Evidence codes: IBA biological aspect of ancestor; IEA electronic annotation

Genes annotated directly (3):
- GOT1 (glutamic-oxaloacetic transaminase 1): enables, IEA
- A0A8I3MXI0: enables, IBA
- CISD1 (CDGSH iron sulfur domain 1): enables, IBA
